O-phosphoseryl-tRNA(Sec) selenium transferase activity
Sus scrofa, Gene Ontology annotations

Catalysis of the reaction: O-phospho-L-seryl-tRNA(Sec) + selenophosphate + H2O = L-selenocysteinyl-tRNA(Sec) + 2 phosphate.

Identifier: GO:0098621
Synonyms: O-phospho-L-seryl-tRNA(Sec):L-selenocysteinyl-tRNA synthase; O-phosphoseryl-tRNA:selenocysteinyl-tRNA synthase; phosphoseryl-selenocysteinyl-tRNA selenium transferase activity; SepSecS
Parent terms: is a selenotransferase activity; is a catalytic activity, acting on a tRNA
Aspect: molecular function
Evidence codes: IEA electronic annotation

Genes annotated directly (1):
- SEPSECS (Sep (O-phosphoserine) tRNA:Sec (selenocysteine) tRNA synthase): enables, IEA
